Organism: Homo sapiens
Source: DisGeNET, all sources
Class: Neoplastic Process

Score below 0.1, mostly text-mined (11):
- MYD88 (MYD88 innate immune signal transduction adaptor)
- CXCR4 (C-X-C motif chemokine receptor 4)
- CD19 (CD19 molecule)
- MTOR (mechanistic target of rapamycin kinase)
- PIK3CA (phosphatidylinositol-4,5-bisphosphate 3-kinase catalytic subunit alpha)
- PIK3CB (phosphatidylinositol-4,5-bisphosphate 3-kinase catalytic subunit beta)
- PIK3CD (phosphatidylinositol-4,5-bisphosphate 3-kinase catalytic subunit delta)
- PIK3CG (phosphatidylinositol-4,5-bisphosphate 3-kinase catalytic subunit gamma)
- CCL3 (C-C motif chemokine ligand 3)
- SDC1 (syndecan 1)
- AICDA (activation induced cytidine deaminase)

Disease: IgM monoclonal gammopathy of uncertain significance
UMLS: C0563312
